germline blastomere
Caenorhabditis elegans, WormBase anatomy annotations

Embryonic cell that has the developmental potential to generate a germ cell.

Identifier: WBbt:0008448
Parent terms: is a embryonic cell
Child terms with annotated genes: Psub4 (31); P0 (30); Psub2 (53); Psub1 (245); Psub3 (70)
Further genes annotated only to more specific terms: 304

Genes expressed here (4):
- meg-1 (Protein meg-1): WBPaper00051310
- vbh-1 (RNA helicase): WBPaper00031012
- ppm-1.D (PPM-type phosphatase domain-containing protein): WBPaper00062498
- chk-2 (Serine/threonine-protein kinase chk-2): WBPaper00062498
